Organism: Caenorhabditis elegans
Source: WormEnrichr library Coexpression Predicted GO Biological Process 2018
Set type: genes predicted for the term from their co-expression with genes already linked to it

Genes (200):
klc-2, tub-1, glc-3, rgs-1, ceh-24, ceh-44, gpa-7, mapk-15, jac-1, mrck-1, cdh-4, atgp-1, tbc-16, unc-41, syd-2, rab-3, stn-1, che-12, osm-1, M03C11.1, rbc-1, amt-3, unc-119, F10E7.9, lgc-39,
vab-1, unc-77, nsf-1, nca-2, unc-26, egl-10, ceh-48, flp-1, cfi-1, che-2, ckk-1, aex-3, bug-1, unc-44, ldb-1, syg-2, acy-2, cha-1, lron-14, ddr-1, zoo-1, egl-8, lin-17, exc-5, acy-1,
mec-1, ttx-1, cnt-2, dgk-1, cam-1, rimb-1, sax-3, lin-14, unc-70, jph-1, gar-2, crb-1, spc-1, ccb-1, unc-5, F47G4.4, sma-1, lrk-1, ten-1, vab-3, ptp-3, Y67D8C.9, lgl-1, dyn-1, tbc-8,
plx-1, unc-13, ubc-17, egl-19, tbc-18, unc-10, egl-27, syd-1, plc-1, pros-1, sad-1, olrn-1, gcy-22, magi-1, dyf-2, zag-1, smp-1, daf-19, gbb-1, eat-4, lrch-1, npr-16, unc-18, mab-20, lin-59,
frm-3, cbp-1, dop-5, lad-2, egl-2, cmk-1, unc-104, unc-103, dop-2, ncx-4, unc-68, unc-80, unc-2, che-3, daf-3, lgc-56, unc-33, slo-1, rab-28, unc-14, vps-50, qui-1, dys-1, daf-5, glr-1,
unc-31, daf-4, lrp-2, cgef-1, mgl-3, ckr-2, fmi-1, twk-39, toca-1, dep-1, egl-30, sma-9, gar-3, tag-180, exc-7, cls-3, ida-1, sax-7, unc-63, apa-2, unc-79, pag-3, lin-2, mel-11, set-16,
madd-4, tol-1, unc-9, rbf-1, unc-25, zfp-1, grdn-1, syg-1, B0198.3, sup-37, trk-1, gcy-8, cdka-1, pac-1, cpna-5, daf-37, snx-27, unc-16, tyra-3, madd-2, ptl-1, marc-5, zfh-2, let-526, gbb-2,
plx-2, unc-53, unc-73, shn-1, hst-3.2, efn-4, cdh-3, sol-1, unc-7, ceh-6, abts-3, snn-1, jmjd-3.1, unc-36, rrc-1, cca-1, snf-1, grk-2, kpc-1, elks-1, unc-86, unc-40, unc-6, lim-4, nab-1

Gene list: negative regulation of axon regeneration (GO:0048681)
